GO term: microtubule nucleation by interphase microtubule organizing center
Species: Aspergillus nidulans FGSC A4
Database: Gene Ontology annotations
Description: The 'de novo' formation of a microtubule by the interphase microtubule organizing center during interphase, the stage of cell cycle between successive rounds of chromosome segregation.
Identifier: GO:0051415
Synonyms: IMTOC-mediated microtubule nucleation during interphase; interphase microtubule nucleation by interphase microtubule organising centre; interphase microtubule nucleation by interphase microtubule organizing center; interphase microtubule organizing center-mediated microtubule nucleation during interphase; microtubule nucleation during interphase by IMTOC; microtubule nucleation during interphase by interphase microtubule organizing center
Parent terms: is a microtubule nucleation by microtubule organizing center
Aspect: biological process
Evidence codes: IBA biological aspect of ancestor

Genes annotated directly (1):
- AN1361: involved in, IBA
